Structure: larval antennal lobe glomerulus 83a
Species: Drosophila melanogaster
Database: Alliance of Genome Resources curated wild-type expression
Description: Glomerulus 83a is located at the dorsomedial edge of the larval antennal lobe (LAL). It lies medial to glomerulus 59a, and dorsal to glomerulus 42a. It is innervated by an axon from the larval olfactory receptor neuron Or83a (Masuda-Nakagawa et al., 2009).
Identifier: FBbt:00100408
Parent terms: is a embryonic/larval antennal lobe glomerulus

Genes expressed here (1):
- Or83a (Odorant receptor 83a): (larval stage, in situ reporter) PMID:19502424
